Kinase: ITK (IL2 inducible T cell kinase)
Species: Homo sapiens
Database: KEA3, prePPI library
Content: binding partners predicted by PrePPI

Interacting proteins (701):
MAP3K11, SH3KBP1, BRCA1, GRK3, EPHB1, CLK3, CDKL4, YWHAZ, CLEC5A, EPHA3, EPHA1, CILK1, LATS2, CMA1, MAPK1, MAP4K3, ULK3, AHI1, RIOK2, CDK5, IPCEF1, SQSTM1, GRK4, CXCL10, GRB2,
ZNF148, SH2D3A, ITGB1, PLEK, SAMSN1, STK10, PRKCB, CDKL1, BMPR1B, UHMK1, CD8A, CXCR2, CDK2, ACVR1, VEZF1, MAPK10, CXCL9, LGALS3BP, SUMO2, PTK2, DIPK2A, SBK1, CHEK2, MAP3K12, STK32C,
KLRC4, IL36R, ILK, CAMKK2, MAP3K4, GRAP, PTPN6, CD84, PKDCC, MLKL, NUB1, ULK4, KLRC2, MAST4, CD3G, STK16, CDK16, GRB10, CHUK, CCL5, CTTN, ITK, ABL2, DDR2, UMOD,
PRKX, FER, PSMD4, STK17A, DOCK5, CDK4, VCAM1, EP300, PXK, KPNA2, STK11, TRIM28, RASA3, IL2RB, NCF1, STAC3, PLK3, ZAP70, NCR1, PRP4K, HSP90AA1, BCL11B, EPHB3, WEE2, PIK3CD,
SMAD3, DYRK1B, NIBAN1, ERN1, WAS, PLK2, MAPK8IP1, AOAH, FGFR4, DDR1, ACVR2A, GIMAP5, AURKB, FASLG, ADORA2A, NSUN6, STK17B, ROR1, EPHA10, SLA, SOCS4, UBR2, STAT1, RASA1, MAP4K5,
RB1, SLK, LMTK1, STUB1, CCL18, CCND1, RINL, RBL1, SH2D3C, SPRR2A, MAST2, BMX, TCIRG1, FN1, BCL10, STK33, JAK1, APP, RIN2, SNCA, YWHAQ, WNK1, CDC7, PASK, ABI1,
CTLA4, TNK2, NCF2, UBD, NEK11, MAP4K2, CCR2, CX3CR1, CDKL5, PDPK1, PIM3, ARHGEF6, HCLS1, AKT3, MAP3K3, CBLC, CD48, PSKH2, GRK6, CDK6, LRRK2, BMPR2, DDX3X, HLA-G, ACVR1C,
CIT, SYK, CD69, CSNK1G2, IGF1, STAP2, STK26, GRAPL, DAPP1, AKT1, SGK1, HNRNPK, MARK1, RASGRP1, TRAF6, PNCK, FCHSD2, HDAC1, CAMKK1, OXSR1, ROCK2, SH3YL1, VRK2, PLCG1, ERN2,
MAP3K5, CLK4, NUAK1, MAPK6, FYB1, CDK8, MAP4K1, GNLY, LAT, ZNF831, FCMR, TRIB1, CDK5R1, PRKCI, LIMK2, VAV2, MAP3K2, DYRK3, AURKC, PRKCD, LRRK1, BTK, CDK11B, NPR1, SCYL3,
MAP2K1, NEK7, MAPK14, PRKACA, PTPN11, CDK13, IKBKE, TLK1, LIMK1, TRAF3IP3, ITGA4, WEE1, RIN1, PDGFRA, MIA2, PAK4, KDM6B, CD226, PRKACB, STK24, ULK2, KSR2, SOCS1, FGFR2, PTK7,
SPATA13, HSPA5, EPHA4, CSF1R, SOCS3, PLCG2, TESPA1, KSR1, BRAF, MAPK11, RIPK1, RIPK2, UBC, MARK2, RPS6KA3, AKT2, PRKD3, SIK1, TRAC, TBK1, CSNK1D, DYRK1A, PPIA, GRK2, SOS1,
CCNA2, GRK5, RIN3, TESK2, TEK, MOS, SH2D1B, BECN1, IL2RG, PKN1, DAPK3, CD3E, MAK, FYN, TRIB3, KDR, SH2D6, MAP3K10, MELK, CXCL11, CAMK2A, CAMK2B, TSSK3, EIF2AK3, CDK7,
ARAF, SOCS6, DOCK4, SP100, ZEB2, TNFRSF4, LBP, MNMIP1, AAK1, MAP3K1, LTK, TAOK3, SUMO1, GIMAP4, CDK11A, NKG7, BCL2, ERBB4, INSR, NRBP2, TRAT1, FLT4, GZMA, STAT3, PSKH1,
PIK3R1, CAMK2D, STRADA, HSP90AB1, TSSK2, TLK2, CRKL, JAK3, KALRN, VRK3, PRKG1, MINK1, IGF1R, INPP5D, DIPK2B, GZMH, LMTK3, TEC, IFNG, NTRK2, CLIP2, IL7R, NCF4, PTPN22, SHE,
CCND3, CCR9, MNDA, KLRG1, GIMAP7, STK38, LMTK2, CD5, TBCK, IBTK, CSNK2A1, TIE1, SRMS, PHKG1, MAP3K9, CAMK1, EPHB2, FUS, PBK, AXL, DAPK2, KHDRBS1, SH2D7, LY96, CD300C,
INSRR, KIT, RYK, RPS6KB2, SKAP1, UBTD2, PAK3, RELA, NEK2, EPHA2, STAT4, TXK, BAG6, CD4, PTK2B, GZMM, MET, CTNNB1, CDK17, ALK, C5AR1, SH3RF2, SORBS1, DIPK1C, ROCK1,
GZMB, PIM1, PIK3AP1, CD6, GAB1, MAP2K2, CTRB2, PTPRC, FOSL1, SMAD4, GIN1, RPS6KA1, NEK3, SFPQ, NEK1, MAP3K6, CCR6, MAPK3, CBL, STKLD1, MUSK, MAP2K7, LYN, LAX1, SUPT6H,
EGFR, CDC42BPB, DEF6, MAP3K13, BRSK2, KLRC3, TDRD3, HDAC4, CSNK1A1L, PRKCQ, TRERF1, INPPL1, MST1R, IKBKB, PKN2, ITCH, STK25, MAP4K4, STK35, IKZF3, NEBL, LSP1, MSN, CCR7, STAT5B,
VAV1, CAMK1D, SORBS3, MAPKAPK3, ADRB2, CCNT1, ARHGAP15, SLAMF1, GRK7, DBNL, NCR2, GUCY2F, CLK1, RIPK3, PAK1, PML, MARK3, CCR5, CXCL13, MAP2K3, CD2, SPN, CDK3, CCR3, PLK4,
CXCR4, PIM2, ESYT1, EPHA6, IKBKG, PKMYT1, YWHAE, DCLK1, CTSG, CD96, ITSN2, STAC2, RBL2, GAB3, TP73, RPS6KB1, BLNK, SH3RF3, ACVR2B, NLK, CBLB, SH2D5, SRC, MAPK9, TTBK2,
CSNK1A1, PRKCE, FLT3, NCK1, SGK3, GAK, CHEK1, SIK3, IL6ST, MASP2, CLK2, TSSK6, MAPK8, CSNK1E, IRAK1, ATM, NIM1K, EPHA7, PRKD2, CD74, SOCS5, FGR, NEK10, ARRB2, BLK,
HIPK3, ARHGAP9, MAP3K7, ZBED2, TEX14, SH2D1A, IRAK2, CSK, ITGAL, SMAD2, STRADB, JAKMIP1, ROR2, STK3, HIPK2, CD160, RET, TAOK2, FGFR3, WNK2, MPP7, CUL3, RPS6KC1, DYRK2, ITGB2,
GRB14, CCL13, IRAK3, AMHR2, DCLK2, SLA2, RAD23B, SLAMF6, NEK4, TYROBP, MAP3K20, RPS6KA4, PIK3R3, CCL19, STK38L, NRBP1, SATB1, STK4, HCK, GRAP2, NPHP1, CCNB1, YES1, NUAK2, CRTAM,
ACVRL1, CAMK2G, NCF1B, CDKL2, CSNK2A3, PDGFRB, SIT1, CSNK1G1, EPS8L3, ERBB2, RAF1, GSK3B, MAST1, PDPK2P, MKNK2, FRK, KLRK1, LATS1, STK31, ACVR1B, CDK18, HMGB1, TGFBR1, STK39, CD19,
FES, GUCY2D, GRB7, DOCK2, PSTPIP1, LCP2, STAT5A, CD247, CCL21, GATA3, MAPKAPK5, PRKCA, MAP2K6, ARHGAP4, MERTK, IRAK4, PRKAA1, CDKL3, CSNK1G3, GRK1, POMK, ROS1, MAPKAPK2, EPHA5, PTK6,
PRKCH, JAK2, PAK6, TYK2, PTPN1, DCDC2, STAP1, SRPK2, FGFR1, AURKA, MYLK2, CCND2, MAP3K8, MAPK4, BMPR1A, FLT1, TNK1, SCYL2, TNIK, CREB1, NTRK1, MARK4, PRAG1, EPHB6, GUCY2C,
CAMK4, EIF2AK2, CDK9, BMP2K, PIK3CG, TP53, PRKG2, NFKB1, DYRK4, PAK2, SHC1, SH3D19, ERBB3, TGFBR2, CDK1, MASTL, SASH3, ANKK1, G3BP1, CDK12, MATK, MAP3K14, EPHB4, PAK5, HIPK1,
PRF1, DOK1, MAST3, MAP3K21, CD28, STYK1, NCK2, TRIB2, LCK, PHETA1, ABL1, FUT8, VAV3, CDC42BPA, SH2D2A, EPHA8, PDIK1L, R3HCC1L, NEK9, DIPK1A, SHD, MAP2K5, NTRK3, PRKACG, MYLK4,
ABI3
